# Life Expectancy

Organism: Homo sapiens
Source: Harmonizome dataset dbGAP Gene-Trait Associations
Set type: trait
Association: gene-trait associations curated from genetic association studies
Measurement: genetic association by data aggregation from genome-wide association and other genetic association studies

Based on known statistical data, the number of years which any person of a given age may reasonably be expected to live. (Experimental Factor Ontology, EFO_0004299)

Genes (12):
ABHD17C ZBTB20 RFFL SYT1 LRRC8B AGBL1 ATXN1 HECW2 IGF2BP2 MRPS36P1 FBN2 TRA
